Compound: BD-1047
Species: Homo sapiens
Database: Probes & Drugs

Targets (8):
- SIGMAR1 (sigma receptor chaperone 1): antagonist; biochemical pActivity 7.4
- MEN1 (menin 1): biochemical pActivity 4.4
- ALDH1A1 (aldehyde dehydrogenase 1 family member A1): biochemical pActivity 4.35
- KMT2A (lysine methyltransferase 2A): biochemical pActivity 4.4
- CYP1A2 (cytochrome P450 family 1 subfamily A member 2): biochemical pActivity 4.4
- MAPT (microtubule associated protein tau): biochemical pActivity 6.5
- CYP2C19 (cytochrome P450 family 2 subfamily C member 19): biochemical pActivity 5.0
- TP53 (tumor protein p53): biochemical pActivity 4.5
